Organism: Homo sapiens
Source: ChEA3 tissue library, fibroblast
Content: genes co-expressed with the factor in samples of this tissue

Co-expressed genes (300):
RP11-63E16.1, RP11-866E20.1, SNRPCP11, ALG1L3P, UBE2CP3, RPL23AP80, RP11-49C9.2, RP11-146B14.1, RP11-707G14.8, RP11-100G15.7, AC254788.1, RP11-1149M3.2, PRPF39, ATF4P1, ATF4P2, TPM3P6, RP11-659G9.1, PYY, RP11-646I19.1, FKBP1AP3, PIGB, MRPS5P4, RP5-901A4.4, MMAA, PPIAP27,
RP11-116K4.1, SRP68P2, SERPINB1, RP4-682C21.2, RP11-220D10.1, RP4-665N4.4, AC010132.11, SPACA4, RP11-137D19.1, RP11-160N1.11, RP4-809F4.1, RPL31P41, RP11-496H1.1, RP11-486O13.3, PIGFP1, DNAJC28, GUCA1A, RP11-331H2.4, RP11-612J15.3, CCDC196, RP11-185N2.1, RPS27P25, CRYBB2, DPYSL2, MOGAT1,
NBR2, RPL21P106, GAPDHP28, OR7E24, MEIS1, RAB42, CTD-2210A23.1, ASB11, HNRNPDLP2, CCDC62, RAD1P1, CTD-2542C24.2, RP11-9D8.1, MARCKS, RP11-576C2.1, AC016712.1, TAPBP, RP11-46H11.2, LLNLF-173C4.1, SLIRP-OT1, ACER1, TOB2P1, PRPH2, RP1-232L22__B.1, SEM1P1,
KHDC1, AIRIM, GAPDHP2, RP5-878I13.2, RP11-631M6.3, PLA2G2D, RP11-64K7.1, RP11-74M13.4, RPEP1, IFT20, AC013474.4, AF186192.5, RPS4Y2, VENTXP4, TLK1, SNX19P3, UBASH3A, RAP2B, CD40, RP11-6B19.3, TMPRSS12, RFFL, LYRM1, HYAL4, AC097374.2,
RP11-254A17.1, TSEN15P2, CYP2D7, RPL7P56, FRMPD3, MOB1A, CDC42P3, CARD14, RP11-805L22.2, EEF1A1P2, RPL3P12, YWHAZP8, AC110926.4, CYP1A2, MIDEAS, NR1I3, CDH12P2, ZNG1F, LAMB4, MTATP6P17, AKR1D1, CRYZL1, GDAP1L1, MAEL, SNX19P2,
RPL23AP16, PTEN, N4BP2L2, CHP1, PKD1L2, IAPP, AC009967.3, LSM10, MRPS36P1, AK6P1, RPL36AP15, DUTP1, PDILT, RP1L1, KRTAP9-6, ANXA2P1, C1DP2, EXOSC3P1, DGKB, RP11-78H18.2, RP11-112N19.1, AC008155.1, ZFX, SPATA31C1, HMGCS1,
PHACTR1, CFAP97D1, PPP1CB, BOLL, PNPT1P1, NUDT19, TMC2, CREG2, SHE, FABP3, TRDMT1, MPV17L, IFITM2, AC016582.2, EYA3, SIRPB2, APOBEC3A, RP13-210D15.8, RPL23AP3, EXOC3L2, CCDC38, CA5B, RPL7P12, FTLP14, TRA2A,
WFDC8, DDX10P2, CLEC4C, AC145141.1, RP11-404G16.2, RAET1K, RP11-307A17.2, PDE6A, CDH17, VSIG1, RP11-466F5.6, FBXW12, RPL3P8, MPIG6B, SPATA31A7, C2orf81, FAM9B, RP11-606M12.1, RPL7P33, CTD-2302E22.1, BLOC1S3, RP11-386B13.1, AC079753.5, RP11-169L17.5, RERG,
TMEM105, PTPN7, ZNF396, NUDT7, FTLP17, RP11-125A15.3, GGT6, RP11-480I12.9, NWD1, TBX15, HAMP, SFTPB, PRR19, RP11-566K19.12, PDLIM1P1, LYL1, RP11-767N6.2, ZC3H11B, SLC30A8, RP11-288E14.2, ZNF22, RP11-460G11.2, AHCYP3, NAALAD2, FABP2,
COL28A1, ZCCHC9, CCDC198, PSMB9, MTF1, ZC3H12B, TMEM209, RPL21P32, C6orf62, SRSF6, CTD-2108O9.4, TMPRSS3, TMEM53, PAAF1, RPS18P13, CH17-248H7.3, EEF1A1P26, C17orf75, TPT1P7, AP000304.12, RPL26P30, AP000347.2, GP6, CFAP107, RPL29P3,
RP11-730A19.5, RPL15P2, NOTO, IL23R, AC156455.2, TBL1XR1, LDHAL6B, MYLIP, CTB-49A3.1, ING3, RPL36AP53, LIX1, ARID5B, EEF1A1P25, EEF1AKMT1, RPS7P9, TSPYL1, IGBP1P4, NOS2P3, PTGR3, CTB-134H23.3, GTF2A1L, NDUFV2P1, IDI1, ODAPH,
GUSBP9, HCAR1, SSX13P, ZNF57, LRRC28, RC3H1, DYNLT5, GTF2H2C_2, C2orf15, TEX35, TCF23, RP11-646I6.3, ELOCP33, ART3, ZNF442, HNRNPA1P44, ZNF440, SPATA6L, FTLP3, RPL31P7, BDH2, SIDT1, PHYHD1, MRPL32, BPIFB1

Transcription factor: ZNF235 (zinc finger protein 235)
